Organism: Saccharomyces cerevisiae S288C
Source: Gene Ontology annotations
Aspect: molecular function
Evidence codes: IDA direct assay; IEA electronic annotation

Genes annotated directly (5):
- CDC20: enables, IEA
- CDH1 (Cdh1p): enables, IEA
- AMA1 (Ama1p): enables, IEA
- PEX22: enables, IDA (has input PEX4) PMID:22085930
- CUE1 (Cue1p): enables, IDA PMID:18321851

Further genes annotated to more specific terms (1):
- PEX12 (ubiquitin-protein ligase peroxin 12)

GO term: ubiquitin-protein transferase activator activity
Binds to and increases the activity of a ubiquitin-protein transferase.
Identifier: GO:0097027
Parent terms: is a enzyme activator activity; is a ubiquitin-protein transferase regulator activity
Child terms with annotated genes: ubiquitin ligase activator activity (4)
